Organism: Homo sapiens
Source: Harmonizome dataset Biocarta Pathways
Set type: pathway
Association: protein-pathway associations from curated pathways
Measurement: association by literature curation

Genes (18):
CCNE1, CDC6, CDK2, CDKN1B, CDT1, KITLG, MCM2, MCM3, MCM4, MCM5, MCM6, MCM7, ORC1, ORC2, ORC3, ORC4, ORC5, ORC6

Gene list: cdk regulation of dna replication
Link: http://cgap.nci.nih.gov/Pathways/BioCarta/h_mcmPathway
